GO term: zinc ion transmembrane transport
Species: Xenopus tropicalis
Database: Gene Ontology annotations
Description: A process in which a zinc II ion is transported from one side of a membrane to the other by means of some agent such as a transporter or pore.
Identifier: GO:0071577
Synonyms: zinc II ion transmembrane transport; zinc ion membrane transport; zinc transmembrane transport
Parent terms: is a zinc ion transport; is a monoatomic cation transmembrane transport
Child terms with annotated genes: zinc ion import into organelle (5); zinc ion import across plasma membrane (12)
Aspect: biological process
Evidence codes: IBA biological aspect of ancestor; ISS sequence or structural similarity

Genes annotated directly (2):
- slc39a14 (solute carrier family 39 (zinc transporter), member 14): acts upstream of or within, ISS PMID:15642354
- slc39a9 (solute carrier family 39 member 9): acts upstream of or within, ISS

Genes annotated directly: involved in, IBA (9):
- LOC101730999 (probable zinc transporter protein DDB_G0282067)
- slc30a1 (solute carrier family 30 member 1)
- slc30a10 (solute carrier family 30 member 10)
- slc30a2 (solute carrier family 30 member 2)
- slc30a3 (solute carrier family 30 (zinc transporter), member 3)
- slc30a4 (solute carrier family 30 (zinc transporter), member 4)
- slc30a8 (solute carrier family 30 (zinc transporter), member 8)
- slc39a13 (solute carrier family 39 (zinc transporter), member 13)
- slc39a7 (solute carrier family 39 member 7)

Further genes annotated to more specific terms (14):
slc39a10, slc39a1, slc39a11, slc30a5, slc39a5, slc39a4, slc39a12, slc30a6, slc39a8, slc39a2, slc39a1l, slc30a7, slc39a3, slc39a6
